# reduction

Organism: Homo sapiens
Source: Harmonizome dataset GeneRIF Biological Term Annotations
Set type: biological term
Association: gene-biological term associations from literature-supported statements describing functions of genes
Measurement: association by literature curation

Genes (1216):
TFAM, BRCA1, SCN3A, AKT1, SORBS2, CLCN1, FAAH, ITCH, APOBEC3F, HMOX1, SPR, ASCL4, SRA1, CES1, HMOX2, FKBP5, GBF1, TAGLN, CSTF2T, PTGDS, MIA3, NEK7, APOA5, RAG1, KCNQ2,
KIF6, SREBF1, XIAP, DHFR, ITGA2B, FLT1, SNCB, CLIC4, MAD2L1, F3, CHEK1, CDCA7L, HTRA2, MIR612, CRYBB1, DISC1, SCN5A, TGFBR2, GDNF, IGFALS, DMTN, NPR2, CYP2A6, MMAB, RASSF5,
XDH, MEST, ALDH1A2, RACK1, GLRB, KIF21A, IL9, SPRED2, SLAMF6, HPS3, SLC6A4, NFE2L2, GHRL, IL10, SORL1, CASP1, TBX21, GDI2, RBP1, MMP9, PROK1, EGF, HOXA10, SMN2, MUC5AC,
CYP7A1, CDK2AP1, CYP2B6, NTRK1, NOS1, HAMP, TFRC, NOS3, ADRB2, NCSTN, MIR29B1, PHB1, AICDA, CDC42, CYB5B, DBR1, TNFSF10, OGDH, S1PR5, HLA-E, CLU, HJURP, SOCS5, AMH, SKP2,
RPL10, HTRA1, CD27, SSTR2, IL4, HSD17B1, LYN, DUOX1, APP, ERO1A, CCNE2, DRD5, SLC6A1, CCNE1, JAG1, AKR7A2, SRD5A1, XIST, BMPR1A, ATM, ARHGAP44, MIR132, LPA, SMN1, ENTPD1,
CBS, SLBP, ESRRG, MIR100, BUB1B, ERCC3, ATP6AP2, SLC15A1, CXCR4, UMOD, GABRA6, PKMYT1, SIRT1, BLNK, PRR5, TRPV1, HTRA3, ABO, SUOX, STAT5B, UCP2, TTPA, ALPL, COL2A1, IGFBP1,
CD4, F10, IL5RA, LATS2, MBL2, CBL, CD40LG, DAB2, APOA4, SLC22A4, PRDX3, LEPQTL1, CDC25A, UCN2, IL7, PRKAA2, JUN, IL6R, ALOX12, ADCYAP1, CYGB, CCN5, IFNAR1, ADH1B, ITGB2,
SRXN1, RB1, GALE, DDAH1, IRGM, PRNP, PRM1, HDAC11, LCAT, CBX5, SLC1A2, TBXAS1, CHRNA4, GATA2, CHTOP, GIPC1, ABCA4, ATR, CHEK2, IL5, TRIP6, SMAD3, ARHGAP5, TRG, SLC25A37,
CETP, BMAL1, CYB5R3, HCRT, JAK1, TXNL1, KCNH2, SCTR, ADAMTS13, RTN4, IL12B, TGFB1, HECW1, PRDX1, CCNA2, MIF, CDKN1B, AKT3, FHIT, RCC1, KCNJ13, GABRB2, DNMT1, ZNF410, SMPD2,
RAI1, BMP7, ALOX15, CD40, LRP1, MTMR12, SSTR1, MEF2C, RBBP8, ARRB2, IL6, MIR675, TET1, PPARA, PANX1, CRH, PCSK6, ADIPOQ, HPSE, CCL5, CCND3, UBE3A, CFH, HIF1A, SLC6A2,
KLF2, KCNMA1, IFNG, MAP3K1, NOX4, GCGR, TERC, BCL2L11, DRD2, ANPEP, CCL2, HFE, CCN2, AKR1B10, TRPM4, SUMO3, PPID, NUGGC, IL12A, CTH, GJA3, TNFRSF1A, SOX2, ITGAL, ITGA6,
HCN4, TLR4, TPO, YAP1, ALDH1A1, ADRB3, BECN1, MMP1, MAOB, LCK, SUMO2, CTNNB1, KAT2B, FGF21, KCNQ1, MAPK3, BAD, FGFR1, UBA6, CTLA4, PROCR, RAC1, FAS, IL17A, PHB2,
VAMP8, ITLN1, EEF1A1, TRAF6, LETM1, APOBEC3G, DLG5, EGFR, CACNA2D2, FGF2, CD14, ITGAM, MIR29C, ARHGAP35, KIT, IL2RA, H2AX, PDCD4, MIR29A, RAD51, PPP2R2B, RLBP1, LGALS13, REN, BMPR2,
CCR2, CRP, NRDC, CDKN3, CYP27B1, CAV3, CD8A, SPG11, IVD, ACADS, IGF1, ELAVL1, PTPN23, KLF4, CD34, PDYN, PRM2, MSRA, LEP, SFTPD, GPT, TP53, ALDH2, MIR30A, RICTOR,
GALK1, LNPEP, RGS22, KDM4A, SMAD2, MIA, MIR122, ANXA1, PTGIS, ID2, CD46, TXNIP, TRPV4, NCOA3, IL6ST, TRD, CASP8, CDX2, PIAS1, CDK2, SOD3, SLC39A6, MTHFR, AQP5, FCGRT,
EPOR, ENOX2, CYP19A1, ENG, MIR140, MAPK1, GNB3, NTRK2, COL5A1, PRKCE, HSP90AA1, RDH12, TAS2R50, MTARC1, LIPE, LGALS1, SLPI, AKT2, GH1, EGR1, ADSL, NT5C2, TXNRD1, CBX1, GNAS,
PLSCR1, PPP1R13L, MIR21, TGFBR1, CDH13, CYP3A4, TNFRSF4, COL3A1, CYP17A1, TNF, AQP1, GSK3B, AIF1, NFKBIA, DYSF, CD226, MS4A1, FABP1, SLC13A2, MIR221, ACE, FASN, EDN1, CTBP2, ITGA2,
TNFRSF8, TSPYL2, TXNRD2, STAT3, TNFRSF1B, FABP7, AIFM1, UBA1, KCNE1, THBD, RBP4, KLRG1, CLEC4C, MX1, DAZ1, INS, CAMP, POLK, PHF8, SCGB1A1, PTGS2, CAV1, OPA1, F2R, DDAH2,
MIR330, HBA1, XBP1, LCN2, LGALS3, MIR34C, NLRP3, GRK2, PINK1, APOB, C4A, SETD2, IGF1R, OGG1, NQO2, PNPLA2, RABEP1, IL4R, SYNCRIP, SLC18A2, NAT2, SRD5A2, MTOR, ITGB4, ST8SIA1,
CXCL2, LMTK2, MAP1LC3A, FOXO3, S100A1, HBEGF, NANOG, BST2, XRCC1, TSG101, B4GALT1, CCN3, TPM1, SLC4A11, ENTPD2, HMGB1, EFHC2, RHOA, CERT1, MPO, PRKCZ, RASSF8, APOA2, MDM4, CTTN,
TRPM8, DNASE2, UCP3, PPARGC1B, MTM1, COX5B, KCNA5, MIR145, ITPR1, GABRA1, ADA, STK38, BCL2L1, DLL4, CCR1, GRM3, ATOX1, MT-ND1, TRAP1, HMGA2, NAMPT, TIMP3, FGF19, SDC3, FSHR,
SLC6A3, SMARCA4, DDX39B, VWF, DLG4, GLRX2, RORA, TIGAR, PMP22, INSR, SKIL, MIR106B, RXRA, HIC1, SUMO1, ABCG2, LATS1, ERCC1, TAPBP, NCOA1, VIP, PAX9, SSTR3, TLR2, SRC,
ACE2, CDT1, HSPA5, PROC, FLT4, WNT5A, SYNJ1, HLA-G, NR3C1, HPX, DKC1, S100A8, DKK1, GLRX, RNF113A, TGFBI, SCARB1, HNF1B, AHR, TTR, NGB, MIR203A, SAMHD1, CRISP3, TSPO,
STXBP1, GSN, PPARGC1A, ABCG5, MT-TL1, KLK3, COIL, CCND1, CASP9, NRP2, TERT, ADM, LTBR, HELZ, GRIA2, CCDC88A, CCL3L1, MIR155, NPY1R, SLC12A3, CXCL10, VKORC1, CASQ2, AQP2, FUT3,
GPHN, CRK, NGFR, MECP2, ABCG1, FXN, GLI1, TRA2B, ACVR1, KCNA1, PICALM, DAPK1, TH, CASR, SDSL, SNCAIP, NOD2, ACVR1C, PRDM2, HEPACAM, UCP1, PEBP1, NGF, CSMD1, ADORA2B,
COL1A1, LTBP4, B3GALT4, HMGCR, ILK, ELP3, NEFL, ABCG8, MT-TL2, LDHA, IL1RN, BAG3, NPPB, COPS5, KDM1A, PLTP, KCNA4, COMT, SNRPE, WEE1, DSG3, APLN, ELANE, BCL2, PRKCG,
HBB, CNR1, YY1, PRL, GFRA1, IL37, SMG1, BDKRB2, CHRNB2, GRN, GATA3, HTT, DCN, CLSTN1, NPHS1, ADRA2A, ULBP1, ITGB1, CDKN2A, PROS1, PCSK9, GRIA1, MIR15A, AGER, OGT,
SUN1, IL1A, FFAR2, E2F1, ANXA5, VCAN, TOP2A, CACNA1C, HMCES, NOS2, MIR22, HINT1, THBS1, PNPLA6, CEBPA, HGF, HTR2A, BMP2, FGG, UNG, SUPT6H, PPARG, FLAD1, STMN1, AKAP12,
ZW10, IGFBP3, CDKN1A, CAMK2A, RAG2, GSTM1, EPHB4, RSU1, CTCF, CENPA, PSME1, ETS1, TFEB, RPH3A, CTBP1, VAMP2, MLC1, HTR1A, PVALB, SPP1, SERPINF1, CD247, RPS24, BAX, PFKFB3,
TLR3, CXCL8, TNKS, GHRHR, LIMK1, UBE2D3, KLF7, ABCA1, CRYAB, VHL, MYCBP, SLC40A1, FH, AKR1C3, PTHLH, CDH1, USP21, FLOT2, RETN, DNASE1, DEFB1, GRIN3A, ADAMTS9, TXN2, GRIN1,
HSPA8, GFER, RDH10, DRD4, TET3, STC1, RTN3, PER2, BID, SEMA3A, BIRC5, RAF1, KCNJ3, PRKDC, RPS6, VDR, HSD11B2, CTF1, F11, CD82, RAN, PTX3, DRD1, CDH2, TLR9,
MDM2, CCR5, BSN, SRF, STIM1, POT1, PAX1, TPT1, FTL, PRDX2, THRA, HSD11B1, CHRNB4, DUOX2, RELA, CASP3, IL18, TG, CCNB1, DEFA1, PARP1, NOTCH3, RUNX1T1, KAT8, NCOA2,
MSH6, RHOC, GSK3A, CBR3, PSEN1, LIMK2, PRKCA, ACOX1, CCR7, UCN, CBR1, PLD2, IRAK1, AQP3, LOXL2, GGCX, HPGD, JAK3, ADAM10, PRDM1, HSPD1, NR1H2, HDAC2, FLT3, MET,
SOCS2, FUS, BRCA2, ENDOG, PARK7, STAT6, LPL, FOLR2, FOXP3, GCG, GP1BA, ACP1, RET, RNF2, SLC7A3, PTGES3, AKR1C2, RDH8, SHH, MIR15B, SOD1, PLAU, DNM1L, VTRNA2-1, MPZ,
MIR337, MIR211, BCL11B, KIF11, CHIT1, CDH11, LRRK2, CD81, ALDH5A1, PINX1, TP73, SRRT, SAA1, MT-CYB, RTRAF, ILF3, IFNB1, TGM2, JUNB, ERBB3, KRAS, ECE1, SPHK1, WT1, VEGFA,
KLRK1, POSTN, PPARD, AVP, PIK3CG, LINC00467, CD274, EIF2B5, ADAMTS7, SCD, SP1, CLCNKB, PDGFRB, KCNH1, NOTCH1, MUSK, DDIT4L, BCHE, SLC25A4, WASF2, FCGR2A, IL1B, B2M, NPFF, CYP2S1,
MAP2, CCN1, PGR, LEPR, TXN, RAD54L, SERPINE1, SUZ12, CYP2D6, ACVR2A, ACAN, SMARCB1, CCL21, MSTN, MIR125B1, CISD1, GPC6, ELP1, SPTAN1, CD244, AGPAT2, IGF2, MAPK14, RPS19, P2RX1,
PDIA3, SPTLC1, MSX1, TET2, DSP, TFAP2B, TCF4, AHSP, CAT, GUCY2C, PTEN, RNASE1, PIAS4, FOXA2, ERBB2, IDH1, BDNF, BAK1, FADD, ALOX15B, CFTR, AURKA, GRM1, PIK3CA, SCAMP1,
RPS6KB1, NR1H3, MYC, CAMK2B, EPS15, APOA1, NR1I2, BACE1, PROM1, AGTR1, CXCL12, CCL4, KALRN, PCMT1, CAPN3, HLA-DRB1, MAP3K5, CTNNBIP1, PVR, JAK2, ABCC1, F8, SLC2A1, POU5F1, NOX1,
CLOCK, PTH, MFN2, ITM2B, MRPS22, MIR708, NR2F1, AKR1C1, CD28, MLXIPL, MSRB1, NCAM1, NPM1, IL2, F9, RDH11, CYP21A2, MEF2A, MMP2, MIR222, C5, PAPPA, LZTS1, NAA10, TK2,
SHBG, S100B, MIRLET7A3, HVCN1, KCNQ3, PLCG1, HNF4A, RDH14, ARSA, CHKB, NUB1, ST6GAL1, CCNB2, NPY, MAPKAPK2, MAPT, SNCA, PAK1, ITGA11, SYK, KMO, IDE, SLC3A2, YWHAZ, GSTA1,
SMAD4, GDF15, PON1, RUNX1, AR, RRM2B, RANGRF, NF2, NEDD4L, NFKB1, KCNN4, ADORA2A, ILF2, TLCD3A, CTSL, MTARC2, IRF8, AGT, MCL1, CNTF, CFLAR, CYP24A1, CYB5A, ABCC6P1, NR3C2,
GZMB, APBA2, SLC47A1, MYH7, OPRK1, H19, CADM1, PKM, TNFSF14, H2AC20, ADH1C, CD36, FTO, ATP2C1, GSTT1, PF4, PLD1, MIR31, MIR378A, PRKAG2, STX1A, FBXL2, BGLAP, S100A9, STAT5A,
FMR1, EPCAM, ADD1, DDX39A, CYP2C19, ITGA4, MYOCD, PTGS1, IL7R, TSC2, UBD, APOE, CSH1, FGF7, PPM1H, MYO6, NISCH, SMPD1, GBA1, PLXNB1, PECR, ESR1, ESR2, IFNL3, SPRED1,
ABCB1, UCN3, OPRM1, APOC3, SOCS3, SLC1A3, MIR29B2, GDF5, BIRC2, ITPA, RAB5A, PRKN, RHCG, STAT1, LAT, PEA15, LUM, LOX, LIF, CST3, TSHR, PLK1, TSC1, KRT10, ABCC8,
GAD1, ALB, SLC10A2, PTRH2, PRDX4, CD1D, GRIN2C, HMGA1, SESN2, NR5A2, AIM2, EPAS1, MGMT, GAD2, TNFRSF10A, SLC24A5, CDK1, CFL1, CDH5, DICER1, STXBP2, FGFR3, BMI1, CD44, HLA-A,
BSG, BRAF, MMP13, MAPK8, MMP14, MB, TRPV2, F2, MIR610, STK11, MIR146A, SLC22A5, RXRB, RAD9A, SLC22A1, GRM2, SNAI1, HHIP, PRKCD, IL20RB, GNAI3, MYCN, HSPG2, GJA1, RECQL4,
TRIB2, ZFYVE9, SOD2, PRKAB1, SLC29A4, FLOT1, MUC1, FPR1, TIMP1, ERCC6, DNER, MAF1, ANGPTL3, MYO7A, PKHD1, IVL, CEACAM5, PML, C1GALT1, SMIM1, HSPA1B, AHSG, FASLG, FABP4, ANXA2,
PLIN1, ENO1, SCN10A, CYBB, LIPG, DEFA5, UGT1A1, SLC16A2, EDNRB, CGB3, KSR2, TFPI, HDAC7, WNT2, SCN9A, ITGB3
